# chrX 16109870 16121411

Organism: Rattus norvegicus
Source: miEAA, miRBase Cluster precursor

microRNAs (6):
- rno-mir-3560
- rno-mir-500
- rno-mir-188
- rno-mir-532
- rno-mir-362
- rno-mir-501
